Organism: Homo sapiens
Source: ChEA3, GTEx co-expression library
Content: the 300 genes whose expression follows the factor's most closely across GTEx samples

Co-expressed genes (300):
MMRN2, ADGRL4, DIPK2B, MYCT1, ARHGEF15, FAM110D, APOLD1, TIE1, SPRY1, CYYR1, CD300LG, GARRE1, AVPR2, SPAAR, FAM241A, ADCY4, EBF3, CLEC14A, S1PR1, FGD5, ECSCR, GNG11, RAMP2, VWF, CDH5,
NOTCH4, HSPA12B, BTNL9, HID1-AS1, GJA4, RASIP1, ROBO4, CD36, SOX18, MEOX1, EBF2, CD93, DLL4, CD34, LRRC8C, DLC1, PLEKHG1, GPR4, AFAP1L1, SEMA3G, PPARG, TAMALIN, LINC02237, KANK3, EGFL7,
ZNF366, EMCN, ACKR1, FAM162B, USHBP1, RBP7, PDGFB, SPRY2, PEAR1, SHE, PKN3, CAVIN2, TIMP4, ANO2, LHFPL6, APOL3, WNT11, LDB2, CFD, PALMD, NEDD9, FAM124B, TMEM255B, EBF1, REM1,
CYGB, KCTD12, IL3RA, CASKIN2, DCUN1D3, ANGPTL2, TEK, MEOX2, ADGRF5, UVRAG, ADAMTS9, GSN, TNS2, FZD4, INHBB, CLDN5, AQP7, FGF10, HIPK3, TSPAN4, RNF122, ABCA9, ARHGAP31, RAMP2-AS1, SWAP70,
CLEC1A, NOSTRIN, LRRC32, ERG, F8, EVA1C, PLXND1, STOM, SOCS3, PIK3R3, ARHGAP29, BMP6, STARD8, HBEGF, NR1H3, PNPLA2, STEAP4, PML, TIMP3, NRP1, LPL, RHOJ, PTPRB, RNF125, SELP,
SDE2, TM4SF18, FABP4, EGFLAM, MOCS1, PTPN12, BCL6B, PLAC9, TGFBR2, HOXB-AS1, LINC01140, LIPE-AS1, LHX6, RAPGEF3, ADCY3, MAFF, TMEM88, ESAM, NEURL1B, RBMS3, KDR, ABLIM3, FGF10-AS1, LINC02202, SNAI1,
DUSP6, SLFN11, TM4SF1, SRPX, KLF2, PLSCR4, GSC, FLT1, SLC66A1LP, PODN, THSD7A, GPR146, TCF7L1, TNMD, TRARG1, PROCR, PTPRM, LIFR, CAV2, ETS1, SRPX2, PHLDB1, ABCA6, ELK3, PRXL2C,
ICAM2, CALHM2, FADS3, RDH5, GIMAP5, VAMP5, PDGFRL, C1QTNF5, ANKRD29, COL15A1, GFPT2, RBMS2, TACR1, CIDEA, ADH1B, SPRED2, CIDEC, TSHZ2, TACC1, HTR1F, TINAGL1, PLPP1, LRRN4CL, ACACB, PZP2P,
LINC01537, ZNF548, PCAT19, TCF4, KLF7, KLF9, TMEM273, ADAMTS15, PEX11B, MYMX, SOCS2, KLF11, RPGR, ZFP36, ACKR3, FAM89A, PICALM, PLIN1, AGTR1, NFIB, COL4A1, CLEC3B, LVRN, MMP19, GPAT2,
SLC19A3, CPNE8, ADRA2A, ESYT1, TMEM132C, CAVIN1, C1QTNF9, ANGPT4, SERPINF1, PGM5P4-AS1, LIPE, SH3D19, LINC01929, GHR, ADIPOQ, CBLB, CEBPD, PLEKHG2, CDC37, HIC1, SERPING1, ABCA10, KLF6, UTRN, CHRDL1,
RAMP3, MFAP3, EHD2, SNRK, RAI2, RBMS1, STAT5A, AIFM2, ITIH5, MYO1C, GPD1, NPR1, EFNB1, PLIN4, MDFIC, LGALS12, MAP3K8, KBTBD2, COX4I2, TMEM135, HEBP2, PHLDA3, JAM2, PCDHB3, JUN,
TSPAN15, KIF26A, SCARF1, THSD1, IGF2, SRSF3, VKORC1L1, SOX13, TGFBR3, VEGFC, ITGB1BP1, TNXB, ARL15, GPC3, EPS8, NOD1, SLCO4A1, A4GALT, CXCL12, CEP112, CLIC2, COL5A3, FOLR2, NOS3, NMB

Transcription factor: SOX17 (SRY-box transcription factor 17)
